Organism: Homo sapiens
Source: Harmonizome dataset Heiser et al., PNAS, 2011 Cell Line Gene Expression Profiles (part 2 of 2)
Set type: cell line
Association: gene-cell line associations by differential expression of gene across cell lines
Measurement: gene expression by microarray

High expression, continued:
TNK2, SEMA4D, SPINT2, ZSCAN29, S100A13, FSD1L, GOSR2, RNF20, SLC38A1, RPGRIP1L, TMEM132A, VAT1, CAND1, E4F1, IGFBP5, SMN1, RAB11FIP3, BMP2KL, UBE2N, ESPL1, FIS1, GABARAPL2, BEX2, NDUFB4, THNSL1,
PGAM5, ZNF415, B4GALT3, TPCN1, FAM91A1, TAOK3, ZFYVE27, MRPL23, HGS, THBS3, ZMAT1, HSF1, EFHD1, RAB19, DCTN5, GDF6, CYBA, RHBDF2, TCEA2, MAP6, ZNF25, FUBP3, HNRNPU, CADM1, ZNF398,
ZDHHC7, BRAF, POLR2K, MYH14, STXBP2, B4GALT1, TLE3, RELCH, DRC9, ELAPOR2, CIT, ZXDA, MAP3K12, RAN, UEVLD, MYB, DNTTIP1, DBP, DENND10P1, NDUFA3, SLC6A12, DNAJC7, UNC13D, PMS2P2, RPS6KC1,
JAG2, ZNF501, SCGB1C1, TCP11L2, CIRBP, SLC4A2, LMLN, URM1, ZNF117, PIGT, MTX3, ZNF792, LRP10, SLC7A6OS, SPRN, PDXDC1, RNF19A, RPTN, AGR2, GUK1, SH3BP2, TNRC6C, CREB3L4, SMYD2, SYNGR2,
RC3H1, TSPAN15, NBN, TMBIM4, HYAL2, GNS, SAMD3, PPFIA4, GSK3B, IRAK4, EXOC4, NME3, CHD8, MED29, ONECUT3, DEDD, DBN1, NUBP2, TMEM63A, MSX2, ELL, RHBDD1, MRPL42, CRYL1, EPHB4,
ELP2, CCDC112, ENTPD6, C1QL3, EPN2, OCIAD1, FAM74A4, ZNF493, FBXO39, PRH1, SIDT1, MKRN3, CCND1, DUSP28, FOXA1, SCOC, MRPS23, ARMC9, ZCCHC8, KITLG, SLC25A30, SPDEF

Low expression (1577):
MRPL18, IGLV6-57, GPR55, SLC18A2, S100G, FBXO30, KRTAP6-1, OR6Q1, LGALS12, FPR1, MDN1, SNX3, IL1RAPL1, OR9Q1, BST1, OR5AS1, PEX3, ARR3, GRK7, MRPL34, KCND1, NLRP11, MSH4, SLCO1A2, HSD11B1,
ATG5, OGN, OR4P4, SLA2, PLOD1, CLDN16, EFCAB5, LRRC32, CD300LF, NPC2, MPP4, GLRA1, ALDH8A1, RHBDL3, GPRC6A, LPO, KLHL32, ADCYAP1R1, IL22RA2, OR1Q1, HOXA2, COX6B2, OCA2, ACRV1, DNAJC5G,
SPARCL1, VSTM1, DEFB126, CD80, CRYGC, TNFSF18, G6PC1, MYL2, DCBLD1, TCL1A, MCM5, MYH8, OMG, SLITRK5, CBLN3, SGCG, GCNA, DDO, QKI, OR8J3, MTO1, GJA4, DRD5, PHF3, GARIN4,
HHIP, UBIAD1, HTRA4, ASCL3, PYY2, ZNF593, CPA6, CPA3, ADI1, NDUFA6, KLHL4, DNAJC5B, AKAP3, ADGRE3, AMD1, CD3D, CCL19, AFG1L, PCDHB10, UNC5CL, IGHM, RAD23A, MCFD2, HTR3B, ASB12,
TTLL12, OR6T1, MS4A10, RASGRF2, POMT2, ACTL7A, FBXL4, ADAM30, CCNC, GZMB, RPL18, LHFPL3, PKHD1, PCDHB12, GOPC, ASB5, MRPL54, SLAMF6, ST18, MAGEB4, OFCC1, GLRX5, DNMBP, GPA33, GUCY2F,
HECA, AVPR1A, TEX12, HIRA, QPCTL, SDS, ISL2, CCDC54, CHRNA2, OPTC, OR13F1, CCDC28A, RRH, SPTBN1, RBP3, HDDC2, SLC2A2, NUP210L, CD226, MYL1, ZFP36L2, TMEM71, UMOD, ECM2, TTLL5,
GPX5, TRMT11, ANGPTL7, TRHDE, CENPM, CALN1, SLAMF8, TMEM100, PPFIA2, WDR87, NPY6RP, LCTL, CALCRL, PGD, RARS2, MYH3, CYP7A1, DOK5, KCNJ2, DPYS, SOX2, PCDHB15, SAG, NHEJ1, GDA,
RAB27A, P2RX7, OR51D1, BRDT, CLDN5, THOC5, OR7C1, MAP3K5, SF3B5, HPSE2, IGLV3-10, MAOB, HAVCR2, HRH4, KEAP1, CATSPERT, SLC9A6, HRG, SIRPD, ARL4A, TP53I3, MAGEC3, ADORA3, CDH6, CPO,
PLA2G2D, ADGRL4, KCNB1, GPR32, IRAG2, CD2, LIN28B, MAP3K15, DBH, OSCAR, BAALC, OR10R2, OR9I1, KCNA4, DUS3L, OR4D6, LPL, MYOM1, PODN, RABEPK, HEPH, OR4S1, KRTAP6-2, ARMC2, HTR4,
PTPRZ1, SDF4, NLRP9, MOGAT1, CASP5, SCN9A, ENO1, SLC26A9, GABRA6, ITGA11, PIK3CG, SNRPD3, PADI6, LY6G6E, REV1, KCNA2, OR1A2, FAM3D, OR5A1, CA9, HTR2A, OR4F17, PITX3, DLX2, SCN7A,
SPATA22, KLK12, HAT1, DRD3, OR8B8, PKHD1L1, KLK13, RPA2, MAP3K4, PMS1, HK3, SERPINB7, MAP4K1, LCP2, GPR17, HEPACAM, PDGFRA, HPS4, SRBD1, MYOG, CTSW, LCE1B, OR10G7, SLC14A2, STX10,
TLR4, KIAA0319, ITGB1BP2, APOA2, KCNE2, TXK, CRTAP, PHGDH, NEB, TMEM177, C2, SULT2A1, LRIG3, LCT, VIT, GDF10, FHL5, ZNF22, RS1, SLC18A3, CLEC4C, TAS2R8, MUC15, CNKSR2, JAKMIP2,
HECW1, RUNX1T1, LGI4, TGM4, ARHGAP18, FCGR3A, ADAMTS6, TUSC3, PTGER4, HABP2, UCN2, DNTT, OXNAD1, MAP3K7, MEGF10, NF2, WDR27, LILRA5, KNG1, OR6W1P, GLP2R, TLL2, CCR9, KCNB2, PARVG,
CCL21, BTK, GOLIM4, PLA2G3, KCNE5, MEIS2, PRELP, PITPNB, CYBRD1, ROS1, MAB21L2, DSG3, SLN, TDP1, POU2F2, LRRC2, CYSLTR2, SIGLEC1, LAMA1, BEST3, ACYP2, FGL1, ACADM, JOSD1, ZSCAN12,
SCN1A, KCNC2, TTLL4, SLC6A1, RTN4IP1, GUCA1C, RYR2, TSPAN16, SMR3B, HTR5A, TMEM74, ITGA10, MMP8, OR4F6, ELOVL3, NCAM1, NMUR1, TMEM123, ADAM18, ORMDL1, CD28, NRSN1, NYX, GAS2, DDX49,
NKG7, PCDHB16, KCNT2, TNFSF9, NEUROD6, DELEC1, PNLDC1, ABCC12, ABCA6, TUBE1, GNRHR, TTC22, OVCH1, MEF2C, DEPDC5, CLIC5, ELOA, SLC6A4, ELSPBP1, GALK2, FGF6, POFUT3, CCDC17, EIF5, PROCR,
CSRP3, OR51L1, SOHLH2, MOXD1, CATSPER1, PGM3, MMP2, SHBG, TLL1, KCNG3, PLPP3, DDIT4, SNU13, FCRLA, MATK, GPR180, TTC33, ST6GALNAC3, KLHL1, AHSA1, MDH1, DDOST, OPCML, KCNJ16, DDX4,
CIDEC, TYMS, CYP21A2, EIF3G, GPBAR1, HAPLN2, C1QTNF1, ASCC2, INTS6L, PRDM11, HOXA4, KATNA1, KCNK9, PCDHGA1, SAGE1, ICMT, GPLD1, C8B, VSX2, DSPP, PCDH12, ZDHHC15, SCN3B, PSPH, H1-7,
FABP6, ELOA2, IFNGR1, PCDHB14, SLC28A2, ACTN1, SLC46A2, OR8A1, MIA, OTP, DPPA4, DMD, STXBP5, OR1D2, LIPT1, LST1, UPK1B, DSC3, AQP4, PDIA5, ADPGK, ANKRD35, DRD2, HSCB, PDPN,
CCL4, ARG1, CDC40, WNT8A, BTLA, SLC30A6, ERH, SLC6A5, TCP1, CUBN, PRKAA1, REV3L, HCRT, TRMU, BEST2, TNFRSF10C, PSMB1, DEPDC7, AQP2, CNTN2, MBD3L1, UBE2J1, CRYGS, RPL11, MFN2,
SRM, TXN2, CAPN3, NOX3, CRNN, TLR8, DHRS9, MANEA, IL25, PASD1, NPHP3, MYF6, OLFML1, OR9G1, STK33, HKDC1, FXYD1, OR52R1, APCDD1L, OR11L1, FAM32A, SLC22A14, RGS7, SLFN5, CD1A,
ARSF, LAMA2, ANGPTL5, TGM5, FUT6, C6, CXCL14, SLC3A1, SLC35C1, ITGAE, ADGRG7, PRPH2, FIG4, SIGLEC8, CCDC93, RWDD2B, AAK1, MEF2B, SLC28A3, TRPM8, SCHIP1, IGHD, TMEM161A, GNRH1, GUCA2A,
SH3BGRL, TSGA13, WARS2, INMT, IL12A, OR7A5, SORCS1, HOXB8, SMPD2, SAAL1, FBXO5, AGTR1, IMPG1, ELAVL3, SLC30A2, AHI1, ASB17, DNMT3L, FKBP14, SOD2, NLRP5, ANGPT1, GLRX, ALDOB, SMPX,
PDE7B, BCL6, NUP43, SLC36A2, TNFSF12, PI16, LYSMD4, CRYGB, RORB, GBP5, EGFLAM, SLIT3, PGBD1, MTHFD1L, DLK2, FOXN3, SLAMF7, IL18R1, CHST3, DUOXA1, HAPLN1, MIA2, F2RL2, PPBP, SLAMF9,
CNDP1, PIWIL4, BTBD7, CACNA2D3, CALML4, SLC22A6, SERPINA9, GABRG2, PPP2R2B, OAT, CHRNA3, NPTX1, ZC3H14, DPH5, SIT1, STMN4, NOL12, CRHR1, LCE1F, COL8A1, SIM1, NUP42, GGCX, CFTR, REPS1,
ARHGAP6, FRMD1, SBSN, ANKRD28, GDAP1L1, SAMSN1, MMP1, MCAT, MIOX, ACE2, G0S2, BHMT2, MAGI2, HERC4, SCN11A, RNASE3, C1S, MERTK, HSPB3, LPXN, DFFA, GJA5, THY1, KCNH7, MDGA2,
PPIB, UFD1, MRPL40, SLC28A1, TPH2, SLC17A2, MYH13, HAS2, AFP, GLP1R, CCL16, SKAP2, ZNF503, HIPK4, FBXL21P, ELAVL4, GCKR, DNHD1, ASF1B, NCOA7, PTPRC, CRB1, HIVEP2, TRIM54, PCDHGB3,
SUPT7L, POU4F1, GEMIN6, PANK1, LY9, SLC25A28, CD96, OR1M1, SEZ6L, MON1A, ASCC3, SLC9A9, HSD17B12, SAMD7, VAV1, PADI4, PITX1, HAO2, TRIM31, ALDH1A1, RHOJ, ANXA11, NUMB, ADGRG4, KRTAP19-3,
PTCRA, CETP, CLCN4, SEC63, NLRP1, CHST7, RTBDN, TRAF3IP2, TFB1M, RPA3, SLC12A6, SLC26A4, OR51B2, XKR8, TNNI1, RAB23, FNDC8, ARMC6, AKAP7, EDN3, R3HDM1, FTMT, ACTN2, PAPPA2, CPSF2,
DMP1, RPL10A, USP44, FGF23, TYK2, CPB2, BOLL, MC3R, KLHL2, TNIP3, NR3C1, MSH6, VENTX, INA, MED31, RPH3A, TXNDC12, CCDC81, WDR72, ACO1, DACT1, GOT1, MYL4, CCN6, NLRP7,
ACMSD, VSIG4, NOD1, NKX2-8, WIPF1, IGF2R, CHRNA10, SOAT1, RPS12, ATP1A1, TAGLN3, VTA1, LHX8, APBA3, PMM1, PYDC1, CST7, RWDD1, TINAG, BMPER, EIF2B2, CA1, LDHAL6A, MID1, ACTN3,
MRPS25, PEX14, DIO2, TDRD9, REM1, GDF5, CXCL13, RNGTT, CYP39A1, MAGEA8, DEFB103A, OR13C2, ETAA1, ID1, OTOP2, AQP8, OLAH, KIT, GLT6D1, STAB2, OR8B12, PKDREJ, P2RX3, NLRP14, P2RY12,
EPB41L2, ZPBP, RPL4, NPFFR1, ACADL, ITGAV, ARHGAP42, KCTD14, GZMA, DAO, MAT1A, APOM, OIP5, RPS6KA1, FETUB, KIF2B, AMPD2, RNF168, ZNF317, DDR2, KCNK18, HOXD11, FGF21, ANTXR1, SANBR,
OR1S1, SLC6A19, CORO2B, TRAV20, ECSIT, POU6F2, HPR, KRTAP10-7, CASP8AP2, USP48, CXCR3, PSMA8, KRTDAP, SYNE1, GABRA1, GABRR1, IL1RAPL2, RBPJL, CRYBB3, HEYL, TEKTL1, SLC10A1, CD163, CHI3L1, LYG1,
ASCC1, APOC3, CASP10, CDCA7, PRSS33, ANXA13, ASF1A, BCS1L, IMPA2, SLC35E4, BAIAP2L2, SULT1C2, POPDC2, DBX2, ZNF132, SLC37A2, HACL1, HTN1, PRKCA, BCL2L13, DDX24, SLC4A1, PTPRN, NCAPH, TMEM43,
PHIP, PARVA, BTN3A2, PPP1R3A, CLP1, XKR5, INSL4, SLC22A13, DCHS1, PRDM8, MCF2, PLN, OLFM4, TATDN2, ABCB11, P4HA3, TMC3, CITED2, FILIP1, AIFM2, CD36, DYDC2, SEC13, WFDC9, CDH9,
LGALS13, RFTN2, CDC42EP3, ESX1, DUOXA2, ARID5A, OR5C1, HJV, DLEU1, SPEN, CER1, CHST4, SGCZ, DAND5, WDR12, TBX6, PGM1, CDH13, OGG1, NLGN3, AVP, MCM9, S100A12, DAOA, ZWILCH,
TWSG1, BPI, ZNF684, NPR2, RXFP1, WNT10A, TNFRSF9, NR2C2, OR51V1, AURKC, LONP1, EIF5B, THG1L, SNTG1, NAALAD2, RNF17, MTIF2, PBOV1, DHRS3, PTP4A1, SOCS5, OTX1, RAI14, USP45, TSHZ2,
ODC1, CPOX, CYP19A1, CHEK2, GPC5, HRH1, ANGPTL2, CCDC60, FAM76A, TRARG1, KCNAB3, ZEB2, CYP2C9, LTBP2, MCM6, GUCY2C, HMCN1, HAPLN4, SLC5A8, CNTNAP5, RPRM, H2BC11, CTRC, EPHA2, PTPRD,
ADA2, FEN1, SLC22A12, EBI3, TEKT3, PIWIL1, VAMP3, CXCR6, MNDA, ALOX12B, EXTL2, TMEM39B, C4BPA, CLDND2, RASL10A, ST6GALNAC5, WFDC8, TBX10, ANKMY2, ARFGAP3, REG4, CAVIN2, MEP1B, ACO2, TACC2,
SLC25A2, HOXA1, RASSF4, SCG5, RBMS3, ARHGAP24, RPS5, MSLN, LGMN, PTCHD1, ADAT2, VGLL2, TMEM101, GRM2, STAMBPL1, ATOH8, RANBP3, CD248, BCL11A, TCOF1, ITGB3BP, SLC25A31, DRD1, AJAP1, WNT2B,
COL4A6, MYBPC2, ZFPM2, ZNF662, ADSL, OR10G9, CIAO1, FANCD2, CRYGN, HOXA9, PPP3CA, VSX1, SLC22A1, DUT, PDSS2, GLYATL1, CHAD, MAGEB2, DSG4, CNGB3, TBPL1, LORICRIN, ARSK, GABRB2, GREM1,
GCNT3, ALB, ADGRE1, MRPL4, CLDN18, ASIP, PROC, AK5, ADORA2A, LRP11, PROK1, NFU1, NDST4, C1QTNF5, SLC22A3, RNF133, VN1R2, GNA15, H3-4, C7, PSME4, PREP, TPST2, NUDT8, MYPN,
NTRK1, EBF1, ISLR, CHST9, KLRB1, INTS10, CERK, FCRL5, DGUOK, SCRT2, SYN2, TMEFF2, GC, CD53, RND3, VRK2, PLCL2, ODF1, PAGE4, FCRL4, COQ3, UBR4, HAPLN3, STAT4, LRRN3,
TCN1, TMEM132D, ATM, KRT84, DCLRE1B, TBPL2, ALK, MRPL21, KCNS1, SYT14, PLA2G4A, TAF5, SCGB1A1, CCL27, ZAP70, RER1, PI15, MYO1F, UNC5C, OR52A5, NLRP4, OR8S1, AIG1, KLRD1, EML3,
BZW2, ATP12A, DUOX2, CDH23, TLR6, NMB, TTK, CHRNA5, PHF5A, CLEC6A, LAMB4, CTRL, GPRIN3, ADH6, MAMDC4, SYCP2L, VIPR2, ATP5MC3, SRPRB, CCT8L2, CCDC134, PRKCG, DRP2, IDH1, DAB2,
DIRAS3, IL10, METTL3, TNFRSF17, PRKN, CLCA1, CDH10, TMED5, FABP4, KCTD16, WWTR1, TECTA, NMBR, C1QB, TNIK, GRK5, CABP4, SLC6A3, ADAM21, HMGCS2, JPH2, TSLIG3A, SLC6A18, PPARGC1B, SPINT3,
RLBP1, HACE1, OR3A2, MASP1, B3GALNT2, BCAT1, MEFV, DPT, RNF175, TTC21B, GNG12, CCL13, POU3F2, MFNG, SLFNL1, GML, BLM, KLRG1, SYN3, CNGB1, PTGS2, FKBP1B, SLC13A1, NRG4, PINK1,
PAPOLG, BDNF, GSX1, SLC24A4, DIAPH2, MAP3K6, ELMO1, GIMAP5, HOXA3, TXNDC8, FAM47A, KIRREL3, HSPG2, KCNK10, RFX4, XPNPEP2, ZNF804A, CRYM, SOX9, FAT2, KCNAB1, MYCT1, STX12, NPAS4, WFDC1,
SERPINI2, FGF9, CSF1R, THNSL2, SCLY, NEXN, RAD54L, TUBGCP4, COPS3, MS4A12, ITGA1, BMX, RXYLT1, TIMM44, GABRA4, NRN1, B4GALT5, CHRNG, LRIT3, EIF3M, TNMD, OR2AK2, POLR1B, PMFBP1, CDH16,
MTHFD2, TNFRSF10D, SEC31B, IGF2BP1, LAT, PANK4, PIN1, CLEC4M, ADAMTS20, CRYAB, ZP4, SPON2, SF3A1, CEP192, MUTYH, ZDHHC6, STARD7, TAL1, TM4SF4, COPE, TRMT1, ST7L, NID1, METTL8, KCTD12,
MRPL33, PCDHB5, GJB2, ANGPTL3, HOXA6, RPGRIP1, EPHA7, EHD2, SGIP1, BAG2, EPM2A, CSHL1, COL3A1, TEX11, MYO9B, SEZ6, RNASE8, MAGEB1, HYAL3, BLID, KCNH5, LRRC28, CHODL, UBQLN3, SPATA16,
ZBED2, NOX4, ABCA8, EYA3, AQP5, TAGAP, CP, CAD, ROM1, SERPINA12, INTS11, APOC2, SLC22A10, HMGN3, ATP5F1D, SPANXD, CD86, NDP, CABP1, FAM120B, GABRG1, RCBTB2, CH25H, PDCD1LG2, KIF7,
CLCA2, SPOCK2, TKT, SPC24, CORT, CDH11, SFRP4, AKR1C4, CLSPN, SLC7A7, KL, GATA6, ADCY3, MTTP, ASB15, FBN1, NKIRAS1, DNAJC11, ST3GAL6, AVPI1, ADGRB3, NHLH1, IRAK2, BCAN, IFI16,
TAC3, HASPIN, CEP57, COL4A2, SPI1, PCDHB13, FAM133A, SLC1A3, SOST, MAMDC2, COXFA4L2, PLA2G7, OAF, CARD6, CCDC63, CPNE6, OR2AG1, CHST13, MN1, ZIC4, IGF1, LHX4, PRDM1, ABCC4, AMPD1,
CNNM1, PGC, TTR, SH3TC2, TP63, SCN5A, RSPO2, MUC7, GALNT5, EPSTI1, ETV1, PDE4B, MAL, CITED1, TSPAN3, GRIN2D, AKT1S1, NGB, CBLN4, BTD, SPARC, MMP7, LUZP1, MAT2B, IL17A,
SYNJ2BP, HBM, TREM2, LEMD1, DHDDS, SIX2, COL6A3, HFM1, SLC11A1, ITGBL1, ANP32D, DEFB1, SLITRK3, ROR1, LANCL3, RIN3, DHH, OSTN, POLN, LMOD1, PTPRM, ACSL4, SCTR, ADAMTS3, ABCG2,
SLC13A3, SIRPB2, CLEC9A, TSPYL2, OR51G2, C1GALT1, HDHD5, TGM3, DDC, EVI2B, NRAP, PNLIPRP1, LTV1, TFAP2B, DUSP21, SORBS3, SP8, TCP11, TMEM31, IL4I1, SEMA3D, HUS1B, SLC2A4, ASB9, PCOLCE2,
ALDH1A3, CRIP3, SOX7, LRRC42, NPTX2, GFRAL, ARHGAP22, PKIA, CHRNA9, MRPS6, TFEC, PPARG, SUMO4, FYN, LYZL6, GADD45A, IGSF22, PDE3A, PTPN2, ME3, KRTAP19-2, DDX43, TSLP, ADD2, LHCGR,
GABRG3, DSE, JMJD1C, NR2F1, NRP2, KRT36, PRSS35, SENP6, EPHB6, CMTM7, STARD8, LAMA4, LGALS4, OLR1, EPX, HESX1, ZNF438, DKC1, CSMD1, P3H2, SHPRH, THUMPD2, SERAC1, TAS2R16, TCEAL7,
HSDL2, THSD1, CHRND, GPHB5, PCDH9, RAD51C, KIF1B, HSD17B14, OXER1, CSF1, SULT1B1, LYVE1, IL12RB2, DOCK2, AQP3, FRAS1, SPATA1, MMP14, H1-1, PDLIM4, DEUP1, UBE2U, COL5A2, SLC44A5, PRSS16,
PLA2G5, TOX2, DZIP1L, GRIA2, CYP27A1, LHFPL1, ADRA1A, MSR1, PRSS12, CCDC88A, TBX4, SLC2A12, GLYATL2, TMEM156, SEMA6D, HSD17B13, CEND1, OR51Q1, CCDC80, ACOT9, APCDD1, PLSCR4, CSRP2, COL4A1, MAGEA4,
SLC6A14, SMOC1, HDAC9, KRTCAP3, BICC1, ADAM28, RHBDD3, WFDC2, SNCAIP, PLAC8, GSPT2, KCNJ15, DNMT1, FHL1, SELE, HS6ST2, RNF130, LY6K, TINAGL1, DZIP1, SRPX2, ETS1, RUNX3, NRK, L3MBTL4,
GSTP1, CPNE8

Gene set: BT483
